Golgi apparatus
Homo sapiens, Harmonizome dataset CM4AI U2OS Cell Map Protein Localization Assemblies

A compound membranous cytoplasmic organelle of eukaryotic cells, consisting of flattened, ribosome-free vesicles arranged in a more or less regular stack. The Golgi apparatus differs from the endoplasmic reticulum in often having slightly thicker membranes, appearing in sections as a characteristic shallow semicircle so that the convex side (cis or entry face) abuts the endoplasmic reticulum, secretory vesicles emerging from the concave side (trans or exit face). In vertebrate cells there is usually one such organelle, while in invertebrates and plants, where they are known usually as dictyosomes, there may be several scattered in the cytoplasm. The Golgi apparatus processes proteins produced on the ribosomes of the rough endoplasmic reticulum; such processing includes modification of the core oligosaccharides of glycoproteins, and the sorting and packaging of proteins for transport to a variety of cellular locations. Three different regions of the Golgi are now recognized both in terms of structure and function: cis, in the vicinity of the cis face, trans, in the vicinity of the trans face, and medial, lying between the cis and trans regions. (Gene Ontology, GO_0005794)

Set type: biological term
Association: protein-biological term associations from integrated AP-MS interactions and IF imaging
Measurement: association by data aggregation

Genes (214):
ABCG1, ACBD3, ACSL4, ADCY6, AFTPH, AGPAT4, AGTRAP, AJUBA, AKAP9, ALG2, ANKRD40, ANKRD44, AP3B2, APLP1, APLP2, APP, ARFGAP1, ARFGEF1, ARFGEF2, ARFIP1, ARL15, ASH1L, ASIC1, ASIC4, ATP2C1,
ATP6V1B2, ATP7A, B4GALT1, BLOC1S3, BLZF1, BORCS8, C5AR1, C5orf15, C9orf85, CACNB3, CANT1, CAV1, CCN2, CCNI2, CCPG1, CD99, CERT1, CHRM4, CIAO1, CLASP2, CLEC2D, CLSPN, COG2, COG4, COG5,
COG7, COG8, COPG1, CUX1, DLK1, DNM3, DTX4, EMILIN3, ENTPD4, ESD, EVI5, FAAP24, FAM174A, FAM20B, FAM241A, FAM86B2, FBN1, FPR1, FRMD4A, FUT8, GAK, GALNT15, GALNT2, GCC2, GDPD5,
GLB1, GLT8D2, GOLGA2, GOLGA3, GOLGA4, GOLGA8B, GOLGB1, GOLIM4, GOLM1, GOLM2, GOLPH3, GOPC, GORASP1, GORASP2, GOSR2, GPC6, GPR107, GRB10, GSKIP, HOOK2, HOXB6, HSPA12A, IFT57, ITM2B, KIAA0319L,
KIF20B, LAPTM4B, LCK, LDLRAD1, LRIG2, LRRC27, LRRC8C, LRRTM1, LSM4, LTBR, MAN1A1, MAN1A2, MAN2A1, MARF1, MED13L, METTL3, MFAP3, MICAL2, MICB, MOGAT2, NBAS, NBEA, NDUFAF1, NUCB1, NYNRIN,
OSBPL9, PCDH10, PDE4DIP, PDE8A, PFDN6, PHKB, PIGQ, PISD, PKMYT1, PLCB3, PLEKHH3, PLXNA3, POF1B, POLG2, PPP2R3A, PPP2R5C, PRICKLE2, PRR36, PSEN1, PSMD11, QSOX2, RAB20, RAB6C, RER1, RFT1,
RHBDD2, RHOF, RINT1, RNPEP, RPRD1A, RRAGB, SACM1L, SCPEP1, SDF4, SERPINE2, SGCE, SGMS2, SHARPIN, SLC30A6, SLC38A10, SLC38A12, SPATA25, SPCS1, SPSB4, ST8SIA4, STARD3, STK11IP, STX12, STX16, STX5,
STX6, STX7, STX8, SYAP1, SYCE3, SYDE1, SYNGR2, TANGO6, TANK, TBC1D22A, TGOLN2, TJAP1, TMED3, TMEM192, TMEM74, TMEM87A, TNNT1, TNRC6A, TPST1, TRAF3IP2, TRIP11, TRRAP, TSPAN9, TXNDC15, ULBP3,
VAMP4, VGF, VTI1B, VWA5B2, WDR44, WWC1, WWOX, YIF1B, YIPF3, ZDHHC17, ZDHHC7, ZFPL1, ZMYND19, ZNF526
